cadmium hypersensitive
Caenorhabditis elegans, WormBase phenotype annotations

Animals respond to cadmium at a lower concentration or a shorter exposure compared to control animals.

Identifier: WBPhenotype:0001655
Parent terms: is a cadmium response variant; is a chemical hypersensitive

Genes whose perturbation gives this phenotype (93):
- clec-210 (C-type lectin domain-containing protein): (RNAi) WBPaper00030811
- T16G1.6 (CHK kinase-like domain-containing protein): (RNAi) WBPaper00030811
- pals-33 (Protein containing ALS2cr12 (ALS2CR12) signature): (RNAi) WBPaper00030811
- F08H9.11 (ncRNA): (RNAi) WBPaper00030811
- K09D9.1 (DUF4130 domain-containing protein): (RNAi) WBPaper00030811
- oac-14 (Nose resistant-to-fluoxetine protein N-terminal domain-containing protein): (RNAi) WBPaper00030811
- msp-152 (Major sperm protein 152): (RNAi) WBPaper00030811
- cyp-13A4 (Putative cytochrome P450 CYP13A4): (RNAi) WBPaper00030811
- cdr-4 (CaDmium Responsive): (RNAi) WBPaper00030811
- unc-75 (RRM domain-containing protein): (allele) WBPaper00026674
- cdr-1 (CaDmium Responsive): (allele) WBPaper00041036; (RNAi) WBPaper00030811; (RNAi) WBPaper00005560
- cyp-13A6 (Putative cytochrome P450 CYP13A6): (RNAi) WBPaper00030811
- T12D8.5 (uncharacterized protein): (RNAi) WBPaper00030811
- ugt-1 (glucuronosyltransferase): (RNAi) WBPaper00030811
- hsp-16.1 (Heat shock protein Hsp-16.1/Hsp-16.11): (RNAi) WBPaper00030811
- hsp-16.41 (Heat shock protein Hsp-16.41): (RNAi) WBPaper00030811
- droe-8 (dietary restriction over expressed): (RNAi) WBPaper00030811
- B0024.4 (CUB_2 domain-containing protein): (RNAi) WBPaper00030811
- msp-40 (Major sperm protein 19/31/40/45/50/51/53/59/61/65/81/113/142): (RNAi) WBPaper00030811
- F59B1.8 (CHK kinase-like domain-containing protein): (RNAi) WBPaper00030811
- daf-16 (Forkhead box protein O): (allele) WBPaper00026674
- pcs-1 (Glutathione gamma-glutamylcysteinyltransferase): (allele) WBPaper00033210; (RNAi) WBPaper00004738; (RNAi) WBPaper00025092
- T27E4.11 (ncRNA): (RNAi) WBPaper00030811
- hsp-16.2 (Heat shock protein hsp-16.2;SHSP domain-containing protein): (RNAi) WBPaper00030811
- ugt-62 (UDP-glucuronosyltransferase): (RNAi) WBPaper00030811
- hsp-90 (Heat shock protein 90): (allele) WBPaper00026674
- fbxa-163 (F-box domain-containing protein): (RNAi) WBPaper00030811
- daf-3 (Smad protein daf-3): (allele) WBPaper00026674
- cyp-13A5 (Putative cytochrome P450 CYP13A5): (RNAi) WBPaper00030811
- K08A8.8 (ncRNA): (allele) WBPaper00004381
- mrp-1 (ABC-type glutathione-S-conjugate transporter): (allele) WBPaper00002619
- kgb-1 (GLH-binding kinase 1): (allele) WBPaper00024218; (RNAi) WBPaper00041045
- hif-1 (Hypoxia-inducible factor 1;PAS domain-containing protein): (allele) WBPaper00026674
- mek-1 (Dual specificity mitogen-activated protein kinase kinase mek-1): (allele) WBPaper00004381
- T27E4.12 (ncRNA): (RNAi) WBPaper00030811
- cyp-33C5 (CYtochrome P450 family): (RNAi) WBPaper00030811
- pgp-5 (P-GlycoProtein related): (allele) WBPaper00031023
- vhp-1 (Tyrosine-protein phosphatase vhp-1;protein-tyrosine-phosphatase): (RNAi) WBPaper00041045
- mtl-1 (Metallothionein-1): (allele) WBPaper00041036; (RNAi) WBPaper00024351; (RNAi) WBPaper00030811
- T08E11.1 (FTH domain-containing protein): (RNAi) WBPaper00030811
- bcmo-2 (Beta,beta-carotene 9',10'-oxygenase): (RNAi) WBPaper00030811
- gst-38 (glutathione transferase): (RNAi) WBPaper00030811
- gst-19 (glutathione transferase): (RNAi) WBPaper00030811
- K08A8.4 (ncRNA): (allele) WBPaper00004381
- F44E5.4 (Heat shock protein 70): (RNAi) WBPaper00030811
- R13H8.6: (allele) WBPaper00026674
- pals-3 (Protein containing ALS2cr12 (ALS2CR12) signature): (RNAi) WBPaper00030811
- sup-39 (ncRNA): (RNAi) WBPaper00030811
- hsp-16.11 (Heat shock protein Hsp-16.1/Hsp-16.11): (RNAi) WBPaper00030811
- mul-1 (ShKT domain-containing protein): (RNAi) WBPaper00030811
- T27E4.10 (ncRNA): (RNAi) WBPaper00030811
- clec-15 (C-type LECtin): (RNAi) WBPaper00030811
- C29F7.2 (CHK kinase-like domain-containing protein): (RNAi) WBPaper00030811
- clec-13 (C-type LECtin): (RNAi) WBPaper00030811
- mev-1 (Succinate dehydrogenase cytochrome b560 subunit, mitochondrial): (allele) WBPaper00026674
- ZC196.9 (G-protein coupled receptors family 1 profile domain-containing protein;G_PROTEIN_RECEP_F1_2 domain-containing protein): (RNAi) WBPaper00030811
- T08G5.1 (Titin): (allele) WBPaper00024351; (RNAi) WBPaper00030811
- kel-8 (BACK domain-containing protein;BTB domain-containing protein;Kelch-like protein 8): (RNAi) WBPaper00042074
- W09D6.9 (ncRNA): (allele) WBPaper00036020
- F53H2.1 (Protein containing ALS2cr12 (ALS2CR12) signature;SH2 domain-containing protein): (RNAi) WBPaper00030811
- age-1 (Phosphatidylinositol 3-kinase age-1): (allele) WBPaper00026674
- comt-5 (O-methyltransferase): (RNAi) WBPaper00030811
- F42C5.3 (Protein containing ALS2cr12 (ALS2CR12) signature): (RNAi) WBPaper00030811
- sqst-3 (ZZ-type domain-containing protein): (RNAi) WBPaper00030811
- mlk-1 (Mitogen-activated protein kinase kinase kinase mlk-1): (allele) WBPaper00024218
- clec-12 (C-type LECtin): (RNAi) WBPaper00030811
- daf-10 (Intraflagellar transport protein 122 homolog): (allele) WBPaper00026674
- ttm-1 (Zinc transporter ttm-1): (RNAi) WBPaper00030811; (RNAi) WBPaper00024300
- F08B1.8 (ncRNA): (RNAi) WBPaper00041045
- F44E5.5 (Heat shock protein 70): (RNAi) WBPaper00030811
- F49H6.5 (GTP 3',8-cyclase): (RNAi) WBPaper00030811
- jnk-1 (Stress-activated protein kinase jnk-1): (allele) WBPaper00004889
- F40G12.13 (ncRNA): (RNAi) WBPaper00030811
- pals-12 (Protein containing ALS2cr12 (ALS2CR12) signature): (RNAi) WBPaper00030811
- C18D11.3 (Fcf2 domain-containing protein): (RNAi) WBPaper00030811; (RNAi) WBPaper00024300
- hmt-1 (Heavy metal tolerance factor 1): (allele) WBPaper00036020; (RNAi) WBPaper00025092
- T27E4.22 (ncRNA): (RNAi) WBPaper00030811
- numr-1 (PB1 domain-containing protein): (allele) WBPaper00036303
- bcmo-1 (Beta,beta-carotene 9',10'-oxygenase): (RNAi) WBPaper00030811
- pud-4 (Up-regulated in Daf-2 domain-containing protein): (RNAi) WBPaper00030811
- fbxa-158 (F-box domain-containing protein): (RNAi) WBPaper00030811
- cyp-33C7 (CYtochrome P450 family): (RNAi) WBPaper00030811
- plpp-1.2 (Phosphatidic acid phosphatase type 2/haloperoxidase domain-containing protein;Phospholipid phosphatase homolog 1.2 homolog): (RNAi) WBPaper00030811
- mtl-2 (Metallothionein-2): (allele) WBPaper00024351; (RNAi) WBPaper00024351; (RNAi) WBPaper00030811
- taf-9 (Transcription initiation factor TFIID subunit 9): (RNAi) WBPaper00030811
- mfsd-13.2 (Transmembrane protein 180): (RNAi) WBPaper00030811
- F40G12.14 (ncRNA): (RNAi) WBPaper00030811
- lipl-4 (Lipase lipl-4): (RNAi) WBPaper00030811
- gst-9 (putative glutathione S-transferase 9): (RNAi) WBPaper00030811
- daf-11 (Receptor-type guanylate cyclase daf-11;guanylate cyclase): (allele) WBPaper00026674
- W01A11.1 (Epoxide hydrolase;Microsomal epoxide hydrolase): (RNAi) WBPaper00030811
- msp-33 (Major sperm protein 33): (RNAi) WBPaper00030811
- pgp-1 (Multidrug resistance protein pgp-1): (allele) WBPaper00002619
